Heatr6
Mus musculus, miEAA, miRTarBase mature

microRNAs (2):
- mmu-miR-150-5p
- mmu-miR-5127
